ATF7IP (activating transcription factor 7 interacting protein)
Homo sapiens, ChIP-Atlas target genes

Method: ChIP-seq peaks within 1 kb of the transcription start site, averaged over public experiments; at most 1,000 genes are listed

Genes ranked by mean peak score (55):
UTP11 MEOX2 PSMB7 MRPL3 GET4 MTRNR2L8 SNRPB2 MANF KLHL20 SREBF2 HEXA H4C12 H4C11 SPOP MTRNR2L2 KDM3B CCDC59 RGPD2 RGPD1 RBM48 PEX1 ALG10 SSBP1 ZSCAN12 ZNF221
MTMR9 STAG3 GPC2 POLR1F AP3M2 VPS29 RNF216 RAD9B CYCS CDC16 SEM1 TPR ODR4 MORC2 XKR9 LACTB2 ARL14EP MAPK14 YOD1 FYRD1 ALG10B POT1 ELOVL5 DHX40 SLC25A32
DCAF13 CCNC ZNF280C KDM3A LRIF1
